phosphatidylinositol 3-kinase/protein kinase B signal transduction
Caenorhabditis elegans, Gene Ontology annotations

An intracellular signaling cassette that starts with phosphatidylinositol 3-kinase (PI3K) activation, production of phosphatidylinositol 3-phosphate (PI3P), activation of PDK1, which recruits and ending with the activation of protein kinase B (PKB, also known as Akt). PI3K is activated by cell surface receptors. Note that PTEN is an inhibitor of the pathway.

Identifier: GO:0043491
Synonyms: phosphatidylinositol 3-kinase signaling/protein kinase B signal transduction; PI3K-PKB/Akt pathway; PI3K/Akt signal transduction; PI3K/PKB signal transduction
Parent terms: is a intracellular signaling cassette
Aspect: biological process
Evidence codes: IBA biological aspect of ancestor

Genes annotated directly (2):
- age-1 (Phosphatidylinositol 3-kinase age-1): involved in, IBA
- piki-1 (Phosphatidylinositol 3-kinase piki-1): involved in, IBA
